Set: abnormal long term object recognition memory
Species: Mus musculus (genes given as human orthologs)
Database: Harmonizome dataset MPO Gene-Phenotype Associations
Description: anomaly in long-term memory for objects that is consolidated over hours and days after training (Mammalian Phenotype Ontology, MP_0002801)
Link: http://www.informatics.jax.org/searches/Phat.cgi?id=MP:0002801
Set type: phenotype
Association: gene-phenotype associations from phenotyping studies of knockout mice
Measurement: association by various assays depending on phenotype

Genes (24):
SHANK3, HDAC3, EGR1, KL, CACNB3, FOXO6, NPY2R, NOS3, APP, RGS14, ITM2B, GNAI1, NCOR1, BRAF, SLC17A7, IL6, CREBBP, NQO2, CAMK2A, MECP2, KIF17, KCNH3, MAPT, ARC
